Organism: Danio rerio
Source: Gene Ontology annotations
Aspect: biological process
Evidence codes: IBA biological aspect of ancestor; IEA electronic annotation; ISS sequence or structural similarity

Genes annotated directly (5):
- acacb (acetyl-CoA carboxylase beta): involved in, IEA; IBA
- cbr4 (carbonyl reductase 4): involved in, ISS; IBA; IEA
- fasn: involved in, IEA; IBA
- mcat (malonyl CoA:ACP acyltransferase (mitochondrial)): involved in, IBA; IEA
- oxsm (3-oxoacyl-ACP synthase, mitochondrial): involved in, IEA; IBA

Genes annotated directly: involved in, IEA (13):
acaca, elovl1b, elovl6, elovl7a, fasn2, hacd1, hacd2, hacd3, hacd4, hsd17b12a, hsd17b12b, ndufab1b, pks1

Genes annotated directly: involved in, IBA (4):
lplb, lpl2a, aclyb, acsf3

Further genes annotated to more specific terms (19):
lias, elovl2, tecrl2a, ptgs1, acsbg1, selenol, abhd2a, ptgis, scdb, ptges, asah2, tecrb, elovl8b, scd, prxl2b, acsbg2, fads2, abhd2b, olah

GO term: fatty acid biosynthetic process
The chemical reactions and pathways resulting in the formation of a fatty acid, any of the aliphatic monocarboxylic acids that can be liberated by hydrolysis from naturally occurring fats and oils. Fatty acids are predominantly straight-chain acids of 4 to 24 carbon atoms, which may be saturated or unsaturated; branched fatty acids and hydroxy fatty acids also occur, and very long chain acids of over 30 carbons are found in waxes.
Identifier: GO:0006633
Synonyms: fatty acid anabolism; fatty acid biosynthesis; fatty acid formation; fatty acid synthesis
Parent terms: is a fatty acid metabolic process; is a lipid biosynthetic process; is a monocarboxylic acid biosynthetic process
Child terms with annotated genes: unsaturated fatty acid biosynthetic process (12); lipoate biosynthetic process (1); fatty acid elongation (8); long-chain fatty acid biosynthetic process (5); very long-chain fatty acid biosynthetic process (10); medium-chain fatty acid biosynthetic process (3); monounsaturated fatty acid biosynthetic process (2)
